Organism: Xenopus laevis
Source: Alliance of Genome Resources disease annotations
Evidence codes: IEA electronic annotation

Associated genes (2):
- trim37.S (tripartite motif containing 37 S homeolog): implicated via orthology, IEA based on TRIM37 (Hsa)
- trim37.L (tripartite motif containing 37 L homeolog): implicated via orthology, IEA based on TRIM37 (Hsa)

Disease: mulibrey nanism
A syndrome that is characterized by global growth retardation of the muscle, liver, brain and eyes as well as constrictive pericarditis and has material basis in mutations in the TRIM37 gene.
Identifier: DOID:0050436
Synonyms: MUL; mulibrey growth disorder; mulibrey nanism syndrome; muscle liver brain eye nanism; Perheentupa syndrome; pericardial constriction and growth failure
Parent terms: is a autosomal recessive disease; is a syndrome; is a Dwarfism
